metallopeptidase activity
Saccharomyces cerevisiae S288C, Gene Ontology annotations

Catalysis of the hydrolysis of peptide bonds by a mechanism in which water acts as a nucleophile, one or two metal ions hold the water molecule in place, and charged amino acid side chains are ligands for the metal ions.

Identifier: GO:0008237
Parent terms: is a peptidase activity
Child terms with annotated genes: metalloendopeptidase activity (18); metalloexopeptidase activity (17); metal-dependent deubiquitinase activity (2)
Aspect: molecular function
Evidence codes: IBA biological aspect of ancestor; IDA direct assay; IEA electronic annotation; IMP mutant phenotype; ISS sequence or structural similarity; RCA reviewed computational analysis

Genes annotated directly (5):
- YTA12 (m-AAA protease subunit YTA12): enables, IMP (has input MRPL32; part of protein maturation) PMID:16239145; IDA (has input MRPL32; part of protein maturation) PMID:21610694; IMP PMID:8681382; IEA
- WSS1 (metalloendopeptidase WSS1): enables, IDA PMID:26349035; IBA
- RPN11 (proteasome regulatory particle lid subunit RPN11): enables, ISS PMID:12183636
- DUG1 (metallodipeptidase): enables, RCA (part of glutathione metabolic process; occurs in cytosol; has input water; has input L-cysteinylglycine zwitterion; has output L-cysteine zwitterion)
- AFG3 (AAA family ATPase AFG3): enables, IMP (has input MRPL32; part of protein maturation) PMID:16239145; IDA (has input MRPL32; part of protein maturation) PMID:21610694; IMP PMID:8681382; IEA

Genes annotated directly: enables, IEA (7):
AAP1 LAP2 APE2 PRD1 TMA108 OCT1 ZPS1

Further genes annotated to more specific terms (26):
- APE1 (metalloaminopeptidase APE1)
- APE3 (aminopeptidase Y)
- APE4 (aspartyl aminopeptidase)
- ATP23 (putative metalloprotease)
- AXL1 (Axl1p)
- COR1 (ubiquinol--cytochrome-c reductase subunit COR1)
- CPS1 (Gly-Xaa carboxypeptidase)
- CYM1 (pitrilysin family metalloprotease)
- FRA1 (aminopeptidase P)
- ICP55 (aminopeptidase)
- MAP1 (methionine aminopeptidase MAP1)
- MAP2 (methionine aminopeptidase)
- MAS1 (mitochondrial processing peptidase)
- MAS2 (mitochondrial-processing protease subunit alpha)
- OMA1 (metalloendopeptidase)
- PFF1 (Pff1p)
- QCR2 (ubiquinol--cytochrome-c reductase subunit 2)
- RCE1 (CAAX prenyl protease)
- RRI1 (COP9 signalosome catalytic subunit RRI1)
- STE23 (metalloendopeptidase)
- STE24 (zinc metalloprotease)
- YDR415C (putative aminopeptidase)
- YFR006W (putative Xaa-Pro dipeptidase)
- YME1 (i-AAA protease YME1)
- YOL057W (dipeptidyl-peptidase III)
- YOL153C (pseudo)
